Gene list: thrombocythemia
Species: Homo sapiens
Database: Harmonizome dataset GeneRIF Biological Term Annotations
Set type: biological term
Association: gene-biological term associations from literature-supported statements describing functions of genes
Measurement: association by literature curation

Genes (42):
CTNNB1, ITGA2B, CCND1, IDH2, MTHFR, LDHA, AHSG, ITGB3, STAT3, CD177, LCN2, IGH, HDAC9, ASXL1, IDH1, ESR2, LDHC, ERCC2, RAP1A, F7, ABL1, CD40LG, HDAC11, THBS1, THPO,
GH1, CRP, PTX3, KANK1, CALR, PML, CHEK2, F2, F5, IGF1, BCR, VEGFA, TET2, MPL, STAT5A, BCL2L1, JAK2
